GO term: site of DNA damage
Species: Candida dubliniensis CD36
Database: Gene Ontology annotations
Description: A region of a chromosome at which DNA damage has occurred. DNA damage signaling and repair proteins accumulate at the lesion to respond to the damage and repair the DNA to form a continuous DNA helix.
Identifier: GO:0090734
Parent terms: is a cellular anatomical structure; part of chromosome
Child terms with annotated genes: site of double-strand break (30)
Aspect: cellular component
Evidence codes: IEA electronic annotation

Genes annotated directly (1):
- RFA1 (replication factor A subunit protein): located in, IEA

Further genes annotated to more specific terms (29):
- RAD10 (Rad10p)
- CD36_65610 (uncharacterized protein)
- POL30 (proliferating cell nuclear antigen)
- CD36_22530 (protein kinase activating protein)
- SPO11 (Spo11p)
- RAD54 (DNA-dependent ATPase)
- RAD32 (DNA-directed DNA polymerase eta)
- CD36_29920 (multifunctional nuclease)
- MEC3 (Mec3p)
- CD36_84700 (DNA topoisomerase 3)
- RFA2 (Rfa2p)
- CD36_16120 (uncharacterized protein)
- SEN1 (putative DNA/RNA helicase)
- MPH1 (3'-5' DNA helicase)
- RAD51 (recombinase)
- HTB1 (histone H2B)
- ESC4 (Esc4p)
- CD36_13030 (ATP-dependent 3'-5' DNA helicase)
- RAD57 (putative DNA-dependent ATPase)
- POL1 (DNA-directed DNA polymerase alpha catalytic subunit)
- SGS1 (ATP-dependent DNA helicase)
- MRE11 (MRX complex nuclease subunit)
- CD36_45570 (deoxycytidyl transferase)
- DNA2 (bifunctional ATP-dependent DNA helicase/ssDNA endodeoxyribonuclease)
- RAD5 (DNA helicase)
- MSH3 (mismatch repair protein)
- CAS1 (ATP-dependent DNA helicase)
- DDC1 (Ddc1p)
- ESA1 (NuA4 histone acetyltransferase complex catalytic subunit)
